# myasthenic syndrome, congenital, 25, presynaptic

Organism: Homo sapiens
Source: GenCC gene-disease validity submissions

Genes (1):
- VAMP1 (vesicle associated membrane protein 1): strong (autosomal recessive, Genomics England PanelApp); strong (autosomal recessive, Labcorp Genetics (formerly Invitae)) PMID:28168212 PMID:28253535; strong (autosomal recessive, PanelApp Australia) PMID:17102983 PMID:22958904

Identifier: MONDO:0032675
